CCNB2
Homo sapiens, Enrichr library BioPlex 2017

Set type: proteins that physically interact with the named protein or belong to its complex
Resource: http://bioplex.hms.harvard.edu/

Genes (11):
VAPA, FAM234B, VAPB, CKS1B, GMPPB, CRHBP, CKS2, GHITM, CDK1, CDK2, WDFY1
